Hepatocyte nuclear factor 1-alpha (HNF1A)
Therapeutic Target Database, clinical trial target

Gene: HNF1A
Synonyms: Transcription factor-1; Transcription factor 1; TCF1; TCF-1; Liver-specific transcription factor LF-B1; Liver specific transcription factor LF-B1; LFB1; HNF-1A; HNF-1-alpha; HNF-1 alpha
Function: Binds to the inverted palindrome 5'-GTTAATNATTAAC-3'. Activates the transcription of CYP1A2, CYP2E1 and CYP3A11. Transcriptional activator that regulates the tissue specific expression of multiple genes, especially in pancreatic islet cells and in liver.

Drugs by highest clinical status
Phase 1/2: Norleucine (inhibitor)
